# RP11-15A1.7

Organism: Homo sapiens
Source: miEAA, NPInter mature

microRNAs (26):
- hsa-miR-218-1-3p
- hsa-miR-454-3p
- hsa-miR-296-3p
- hsa-miR-130a-3p
- hsa-miR-221-3p
- hsa-miR-490-3p
- hsa-miR-485-3p
- hsa-miR-301b-3p
- hsa-miR-455-3p
- hsa-miR-758-3p
- hsa-miR-145-3p
- hsa-miR-520f-3p
- hsa-miR-539-3p
- hsa-miR-130b-3p
- hsa-miR-5195-3p
- hsa-miR-1197
- hsa-miR-301a-3p
- hsa-miR-27b-3p
- hsa-miR-204-3p
- hsa-miR-139-3p
- hsa-miR-223-3p
- hsa-miR-211-3p
- hsa-miR-1298-5p
- hsa-miR-3666
- hsa-miR-4295
- hsa-miR-1224-3p
